GO term: metal cation:proton antiporter activity
Species: Sus scrofa
Database: Gene Ontology annotations
Description: Enables the transfer of a solute or solutes from one side of a membrane to the other according to the reaction: metal ion(in) + H+(out) = metal ion(out) + H+(in).
Identifier: GO:0051139
Synonyms: metal ion:hydrogen antiporter activity; metal ion:proton antiporter activity
Parent terms: is a proton transmembrane transporter activity; is a metal cation:monoatomic cation antiporter activity
Child terms with annotated genes: lithium:proton antiporter activity (1); calcium:proton antiporter activity (2); sodium:proton antiporter activity (12); potassium:proton antiporter activity (9); zinc:proton antiporter activity (3)
Aspect: molecular function
Evidence codes: IBA biological aspect of ancestor; IEA electronic annotation; ISS sequence or structural similarity

Genes annotated directly (1):
- SLC11A1 (solute carrier family 11 member 1): enables, IBA; IEA; ISS

Further genes annotated to more specific terms (17):
SLC30A8 SLC9A4 SLC30A2 SLC9C1 SLC9A8 SLC9A1 SLC9A5 SLC38A5 LETM1 SLC9B2 SLC9A7 SLC9A9 GHITM SLC9D1 SLC9A6 SLC9A3 SLC9A2
